Set: TG(18:3(6Z,9Z,12Z)/18:3(9Z,12Z,15Z)/20:2n6)
Species: Homo sapiens
Database: Harmonizome dataset HMDB Metabolites of Enzymes
Link: http://www.hmdb.ca/metabolites/HMDB53168
Set type: metabolite
Association: protein-metabolite associations by manual literature curation
Measurement: association by literature curation

Genes (34):
- APOA1 (apolipoprotein A1)
- APOA4 (apolipoprotein A4)
- APOA5 (apolipoprotein A5)
- APOB (apolipoprotein B)
- APOC3 (apolipoprotein C3)
- APOE (apolipoprotein E)
- CD36 (CD36 molecule (CD36 blood group))
- CEL (carboxyl ester lipase)
- CES1 (carboxylesterase 1)
- CETP (cholesteryl ester transfer protein)
- CPT1A (carnitine palmitoyltransferase 1A)
- CPT1B (carnitine palmitoyltransferase 1B)
- CPT2 (carnitine palmitoyltransferase 2)
- DGAT1 (diacylglycerol O-acyltransferase 1)
- DGAT2 (diacylglycerol O-acyltransferase 2)
- LIPA (lipase A, lysosomal acid type)
- LIPC (lipase C, hepatic type)
- LIPE (lipase E, hormone sensitive type)
- LIPF (lipase F, gastric type)
- LIPG (lipase G, endothelial type)
- LPL (lipoprotein lipase)
- MGLL (monoglyceride lipase)
- MOGAT1 (monoacylglycerol O-acyltransferase 1)
- MOGAT2 (monoacylglycerol O-acyltransferase 2)
- MOGAT3 (monoacylglycerol O-acyltransferase 3)
- MTTP (microsomal triglyceride transfer protein)
- P4HB (prolyl 4-hydroxylase subunit beta)
- PLB1 (phospholipase B1)
- PNLIP (pancreatic lipase)
- PNLIPRP1 (pancreatic lipase related protein 1)
- PNLIPRP2 (pancreatic lipase related protein 2 (gene/pseudogene))
- PNPLA3 (patatin like domain 3, 1-acylglycerol-3-phosphate O-acyltransferase)
- PNPLA4 (patatin like domain 4, phospholipase and triacylglycerol lipase)
- SLC27A1 (solute carrier family 27 member 1)
